Organism: Homo sapiens
Source: Harmonizome dataset GO Biological Process Annotations 2023
Set type: biological process
Association: gene-biological process associations from curated gene annotations
Measurement: association by literature curation

Genes (19):
- RAC1 (Rac family small GTPase 1)
- PTPRJ (protein tyrosine phosphatase receptor type J)
- SFRP1 (secreted frizzled related protein 1)
- NRG1 (neuregulin 1)
- VEGFA (vascular endothelial growth factor A)
- MYOC (myocilin)
- S100A10 (S100 calcium binding protein A10)
- KDR (kinase insert domain receptor)
- TEK (TEK receptor tyrosine kinase)
- FERMT2 (FERM domain containing kindlin 2)
- LIMS1 (LIM zinc finger domain containing 1)
- PPM1F (protein phosphatase, Mg2+/Mn2+ dependent 1F)
- ABL1 (ABL proto-oncogene 1, non-receptor tyrosine kinase)
- THY1 (Thy-1 cell surface antigen)
- ROCK1 (Rho associated coiled-coil containing protein kinase 1)
- COL16A1 (collagen type XVI alpha 1 chain)
- MAP4K4 (mitogen-activated protein kinase kinase kinase kinase 4)
- NELL1 (neural EGFL like 1)
- TSC1 (TSC complex subunit 1)

Gene set: positive regulation of focal adhesion assembly
Any process that activates or increases the frequency, rate or extent of focal adhesion assembly, the establishment and maturation of focal adhesions. (Gene Ontology, GO_0051894)
Link: http://amigo.geneontology.org/amigo/term/GO_0051894
